# Spinal Dysraphism

Organism: Homo sapiens
Source: Harmonizome dataset CTD Gene-Disease Associations
Set type: disease
Association: gene-disease associations by manual literature curation
Measurement: association by literature curation

OMIM mapping confirmed by DO. [LS]. (Human Disease Ontology, DOID_1089)

Genes (152):
CHKA, TXN2, PAX3, VANGL2, PCMT1, CFL1, FGFR2, CCL2, PDGFRA, PCYT1A, PON1, G6PC1, MYC, TP53, CASP7, HSPA8, WNT1, ALDH1A1, RGS2, ITGB1, GPX2, TNF, ME1, TKT, RAD50,
HMOX1, CAT, NOS2, FZD5, GADD45A, NR1I2, ABCB1, COL1A1, VCAM1, BCL2, APOA1, CXCL8, RHOB, TLR4, GM2A, BMP4, H3-4, EIF4A2, PDGFA, SPARC, AXIN2, NQO1, PPARG, DUSP1, NFKBIA,
ZBTB16, GSTA1, GRB10, PLA2G4A, GRIN1, GLUL, MAPK3, CSRP1, FOXA2, MAPK1, PTPRF, IL6, JUN, CCN1, SRXN1, CCND1, ANXA1, ACHE, SLC49A4, MXD1, LMO1, AFP, BAX, GSR, INSIG1,
PARP1, NCF1, WNT5A, PCK1, GPX1, ADCY1, E2F1, TGIF1, ITGA5, CCNA1, HMGCS1, GSTM3, SPTBN1, GATA6, UGT1A6, ATM, GSK3B, CXCL1, BCL2L1, POU3F1, NEDD9, SOD1, WNT2B, CDKN1A, SMAD7,
S100A10, KLHL7, MEIS1, DVL1, CBS, DKK1, CUL4A, CYP2E1, MT1A, SLC38A1, IGFBP3, MLLT3, TENM3, HSPA5, GSTO1, MARCKS, ROBO2, MEIS2, PIM1, FNTB, GSTM1, LIN28A, UNG, TAF9B, TGFB3,
APP, KLF13, GCLC, S100A4, CD36, EPAS1, ABCC3, AR, ATF2, IL1A, CYP39A1, FTL, TFRC, SMAD6, CEBPB, EIF2AK3, INSR, CDKN1C, PPARGC1A, DNAJB1, IGF1, GAS7, L1CAM, F2R, ITGB2,
CASP3, DAXX

Link: http://ctdbase.org/detail.go?type=disease&acc=MESH:D016135
